Disease: Cardiotoxicity
Species: Homo sapiens
Database: Rat Genome Database disease ontology annotations
Description: Damage to the heart or its function secondary to exposure to toxic substances such as drugs used in CHEMOTHERAPY; IMMUNOTHERAPY; or RADIATION.
Identifier: DOID:9002371
Synonyms: Cardiac Toxicities; Cardiac Toxicity; Cardiotoxicities
Parent terms: is a Radiation Injuries; is a Pathologic Processes; is a Drug-Related Side Effects and Adverse Reactions
Child terms with annotated genes: Anthracycline-induced Cardiotoxicity (4)
Evidence codes: EXP inferred from experiment; IAGP association of genotype and phenotype; ISO sequence orthology

Genes annotated directly (33):
- MLYCD (malonyl-CoA decarboxylase): ISO PMID:30644033
- NOS3 (nitric oxide synthase 3): treatment, IAGP PMID:26345518
- FTO (FTO alpha-ketoglutarate dependent dioxygenase): ISO PMID:35462195
- NPPB (natriuretic peptide B): EXP from CTD PMID:29959987
- AGT (angiotensinogen): EXP from CTD PMID:33676887
- MIR208A (microRNA 208a): EXP from CTD PMID:26454886
- CXCL8 (C-X-C motif chemokine ligand 8): EXP from CTD PMID:29959987
- ACACB (acetyl-CoA carboxylase beta): ISO PMID:30644033
- RNF10 (ring finger protein 10): EXP from CTD PMID:36740146
- IL1B (interleukin 1 beta): EXP from CTD PMID:32068018
- NRG1 (neuregulin 1): EXP from CTD PMID:29305325
- BCHE (butyrylcholinesterase): EXP from CTD PMID:26145887
- GRK2 (G protein-coupled receptor kinase 2): EXP from CTD PMID:39914624
- TNF (tumor necrosis factor): EXP from CTD PMID:29959987
- CAT (catalase): EXP from CTD PMID:35792220
- METTL14 (methyltransferase 14, N6-adenosine-methyltransferase non-catalytic subunit): EXP from CTD PMID:34648132
- FAS (Fas cell surface death receptor): EXP from CTD PMID:34713381
- HBEGF (heparin binding EGF like growth factor): EXP from CTD PMID:29305325
- RARG (retinoic acid receptor gamma): EXP from CTD PMID:26237429
- SIRT6 (sirtuin 6): EXP from CTD PMID:34713381
- BACH1 (BTB domain and CNC homolog 1): EXP from CTD PMID:38573338
- PRKAA2 (protein kinase AMP-activated catalytic subunit alpha 2): ISO PMID:30644033
- CPT1A (carnitine palmitoyltransferase 1A): ISO PMID:30644033
- TP53 (tumor protein p53): EXP from CTD PMID:30009776; ISO from CTD PMID:30009776
- NOS2 (nitric oxide synthase 2): ISO PMID:10871338
- MIR143 (microRNA 143): ameliorates, ISO PMID:32170053
- CCL2 (C-C motif chemokine ligand 2): EXP from CTD PMID:29959987
- RAC1 (Rac family small GTPase 1): EXP from CTD PMID:28710503
- TLR2 (toll like receptor 2): EXP from CTD PMID:29959987
- FASLG (Fas ligand): EXP from CTD PMID:34713381; ISO from CTD PMID:34713381
- KCNN2 (potassium calcium-activated channel subfamily N member 2): EXP from CTD PMID:32909839
- BMP2 (bone morphogenetic protein 2): EXP from CTD PMID:29800642
- CSF1 (colony stimulating factor 1): EXP from CTD PMID:32068018

Further genes annotated to more specific terms (4):
- ERCC2 (ERCC excision repair 2, TFIIH core complex helicase subunit)
- ACVR2B (activin A receptor type 2B)
- CAPN2 (calpain 2)
- ABCB1 (ATP binding cassette subfamily B member 1)
